microRNA set: LRIT3
Species: Homo sapiens
Database: miEAA, miRTarBase mature

microRNAs (12):
- hsa-miR-4745-5p
- hsa-miR-6088
- hsa-miR-1238-5p
- hsa-miR-6790-5p
- hsa-miR-4658
- hsa-miR-4481
- hsa-miR-143-3p
- hsa-miR-4708-5p
- hsa-miR-4758-5p
- hsa-miR-4770
- hsa-miR-4677-3p
- hsa-miR-197-3p
